VUM5 neuron
Drosophila melanogaster, FlyBase phenotype annotations (phenotypic class, or the anatomical structure affected)

Genes whose perturbation gives this phenotype (1):
- repo (reversed polarity): repo<EX52> PMID:7768175; repo<00692> PMID:7768175; repo<EX84> PMID:7768175
